Organism: Homo sapiens
Source: miEAA, miRTarBase mature

microRNAs (13):
- hsa-miR-141-3p
- hsa-miR-149-5p
- hsa-miR-181a-5p
- hsa-miR-183-5p
- hsa-miR-18a-3p
- hsa-miR-218-5p
- hsa-miR-222-3p
- hsa-miR-27a-3p
- hsa-miR-296-3p
- hsa-miR-423-5p
- hsa-miR-615-3p
- hsa-miR-760
- hsa-miR-934

microRNA set: HIPK2
